Organism: Macaca mulatta
Source: Gene Ontology annotations
Aspect: biological process
Evidence codes: IBA biological aspect of ancestor; IEA electronic annotation; ISS sequence or structural similarity

Genes annotated directly (4):
- FCGR3 (Fc gamma receptor III): involved in, ISS
- LOC694135 (UL16-binding protein 3): involved in, IBA; IEA
- LOC714190 (poliovirus receptor homolog): involved in, IEA; IBA
- PVR (PVR cell adhesion molecule): involved in, IBA; IEA

Genes annotated directly: involved in, IEA (15):
GZMB, CEBPG, KIF5B, PIK3R1, VAV1, KLRK1, PLEKHM2, LYST, CD2, HCST, NECTIN2, CD226, PIK3CB, GRB2, NXPE3

Genes annotated directly: involved in, IBA (8):
A0A5F7Z919, H9H333, LOC106998081, LOC694076, LOC694341, LOC694466, LOC694600, NKG7

Further genes annotated to more specific terms (2):
CORO1A, VAMP7

GO term: natural killer cell mediated cytotoxicity
The directed killing of a target cell by a natural killer cell through the release of granules containing cytotoxic mediators or through the engagement of death receptors.
Identifier: GO:0042267
Synonyms: natural killer cell mediated cell death; natural killer cell mediated cell killing; NK cell mediated cell death; NK cell mediated cell killing; NK cell mediated cytotoxicity
Parent terms: is a leukocyte mediated cytotoxicity; is a natural killer cell mediated immunity
Child terms with annotated genes: natural killer cell degranulation (3)
